Organism: Mus musculus
Source: MSigDB 2026.2.Mm, Mammalian Phenotype Ontology

Members (26):
Abtb2, Acox1, Baz2b, C3, C3ar1, Cav1, Ccndbp1, Ccng1, Cebpb, Clspn, Crem, Dguok, Egr1, Fah, Gfer, Igfbp1, Il6, Jak1, Mgat3, Nfe2l2, Nme1, Pcsk9, Reg2, Serpinc1, Slc39a14,
Timp3

Gene list: MP_ABNORMAL_LIVER_REGENERATION
anomaly in the renewal, repair, and/or regrowth of liver tissue following injury or disease
Exact source: MP:0002658
